Organism: Homo sapiens
Source: miEAA, miRPathDB KEGG mature

microRNAs (4):
hsa-miR-125a-3p, hsa-miR-16-1-3p, hsa-miR-3934-5p, hsa-miR-4790-3p

microRNA set: Glycosylphosphatidylinositol(GPI)-anchor biosynthesis
